Organism: Mus musculus
Source: miEAA, miRTarBase mature

microRNAs (6):
mmu-miR-1941-3p mmu-miR-344d-3p mmu-miR-344e-3p mmu-miR-369-3p mmu-miR-374b-5p mmu-miR-410-3p

microRNA set: Wnt3
